Organism: Macaca mulatta
Source: Gene Ontology annotations
Aspect: biological process
Evidence codes: IEA electronic annotation

Genes annotated directly (2):
- LRRK2 (leucine rich repeat kinase 2): involved in, IEA
- ATP13A2 (ATPase cation transporting 13A2): involved in, IEA

GO term: cellular response to manganese ion
Any process that results in a change in state or activity of a cell (in terms of movement, secretion, enzyme production, gene expression, etc.) as a result of a manganese ion stimulus.
Identifier: GO:0071287
Synonyms: cellular response to manganese
Parent terms: is a response to manganese ion; is a cellular response to metal ion
